# neuron spine

Organism: Macaca mulatta
Source: Gene Ontology annotations
Aspect: cellular component
Evidence codes: IBA biological aspect of ancestor; IEA electronic annotation

A small membranous protrusion, often ending in a bulbous head and attached to the neuron by a narrow stalk or neck.

Genes annotated directly (4):
- DLG4 (discs large MAGUK scaffold protein 4): located in, IEA
- PALM (paralemmin): located in, IEA | is active in, IBA
- SHANK3 (SH3 and multiple ankyrin repeat domains 3): located in, IEA
- SLC9A5 (solute carrier family 9 member A5): located in, IEA

Further genes annotated to more specific terms (98):
- ABHD17A (abhydrolase domain containing 17A, depalmitoylase)
- ABHD17B (abhydrolase domain containing 17B, depalmitoylase)
- ABR (ABR activator of RhoGEF and GTPase)
- ADGRB1 (adhesion G protein-coupled receptor B1)
- ADORA1 (adenosine A1 receptor)
- AKAP5 (A-kinase anchoring protein 5)
- ALS2 (alsin Rho guanine nucleotide exchange factor ALS2)
- ANKS1B (ankyrin repeat and sterile alpha motif domain containing 1B)
- APBA1 (amyloid beta precursor protein binding family A member 1)
- APBA2 (amyloid beta precursor protein binding family A member 2)
- APBA3 (amyloid beta precursor protein binding family A member 3)
- APP (amyloid beta precursor protein)
- ARHGAP44 (Rho GTPase activating protein 44)
- ATP6AP2 (ATPase H+ transporting accessory protein 2)
- BCR (BCR activator of RhoGEF and GTPase)
- BLOC1S6 (biogenesis of lysosomal organelles complex 1 subunit 6)
- CAMK2A (calcium/calmodulin dependent protein kinase II alpha)
- CD3E (CD3 epsilon subunit of T-cell receptor complex)
- CLCN2 (chloride voltage-gated channel 2)
- CTTN (cortactin)
- CTTNBP2 (cortactin binding protein 2)
- DAGLA (diacylglycerol lipase alpha)
- DGKI (diacylglycerol kinase iota)
- DOCK10 (dedicator of cytokinesis 10)
- DRD1 (dopamine receptor D1)
- EEA1 (early endosome antigen 1)
- FARP1 (FERM, ARH/RhoGEF and pleckstrin domain protein 1)
- FBXO2 (F-box protein 2)
- FMR1 (Fragile X messenger ribonucleoprotein 1)
- FRMPD4 (FERM and PDZ domain containing 4)
- FXR1 (FMR1 autosomal homolog 1)
- GABRA1 (gamma-aminobutyric acid type A receptor subunit alpha1)
- GABRB2 (gamma-aminobutyric acid type A receptor subunit beta2)
- GABRB3 (gamma-aminobutyric acid type A receptor subunit beta3)
- GIPC1 (GIPC PDZ domain containing family member 1)
- GPER1 (G protein-coupled estrogen receptor 1)
- GPHN (gephyrin)
- GPM6A (glycoprotein M6A)
- GRIA1 (glutamate ionotropic receptor AMPA type subunit 1)
- GRIA2 (glutamate ionotropic receptor AMPA type subunit 2)
- GRIA3 (glutamate ionotropic receptor AMPA type subunit 3)
- GRIA4 (glutamate ionotropic receptor AMPA type subunit 4)
- GRID1 (glutamate ionotropic receptor delta type subunit 1)
- GRID2 (glutamate ionotropic receptor delta type subunit 2)
- GRIK1 (glutamate ionotropic receptor kainate type subunit 1)
- GRIK2 (glutamate ionotropic receptor kainate type subunit 2)
- GRIK3 (glutamate ionotropic receptor kainate type subunit 3)
- GRIK4 (glutamate ionotropic receptor kainate type subunit 4)
- GRIK5 (glutamate ionotropic receptor kainate type subunit 5)
- GRIN2A (glutamate ionotropic receptor NMDA type subunit 2A)
- GRM3 (glutamate metabotropic receptor 3)
- HOMER1 (homer scaffold protein 1)
- ICAM5 (intercellular adhesion molecule 5)
- KCNA4 (potassium voltage-gated channel subfamily A member 4)
- KCND1 (potassium voltage-gated channel subfamily D member 1)
- KCND2 (potassium voltage-gated channel subfamily D member 2)
- KCND3 (potassium voltage-gated channel subfamily D member 3)
- KCNN2 (potassium calcium-activated channel subfamily N member 2)
- LRRC4C (leucine rich repeat containing 4C)
- LZTS1 (leucine zipper tumor suppressor 1)
- LZTS3 (leucine zipper tumor suppressor family member 3)
- MPP2 (MAGUK p55 scaffold protein 2)
- MYH10 (myosin heavy chain 10)
- MYL7 (myosin light chain 7)
- NEURL1 (neuralized E3 ubiquitin protein ligase 1)
- NGFR (nerve growth factor receptor)
- NOS1 (nitric oxide synthase 1)
- NR1D1 (nuclear receptor subfamily 1 group D member 1)
- NTRK2 (neurotrophic receptor tyrosine kinase 2)
- OPHN1 (oligophrenin 1)
- PALMD (palmdelphin)
- PDLIM4 (PDZ and LIM domain 4)
- PPFIA2 (PTPRF interacting protein alpha 2)
- PPP3CA (protein phosphatase 3 catalytic subunit alpha)
- PRKAR2B (protein kinase cAMP-dependent type II regulatory subunit beta)
- PSD (pleckstrin and Sec7 domain containing)
- PTCHD1 (patched domain containing 1)
- PTEN (phosphatase and tensin homolog)
- PTPRO (protein tyrosine phosphatase receptor type O)
- RGS14 (regulator of G protein signaling 14)
- RPH3A (rabphilin 3A)
- SEZ6 (seizure related 6 homolog)
- SHANK1 (SH3 and multiple ankyrin repeat domains 1)
- SHANK2 (SH3 and multiple ankyrin repeat domains 2)
- SHISA6 (shisa family member 6)
- SHISA7 (shisa family member 7)
- SHISA8 (shisa family member 8)
- SHISA9 (shisa family member 9)
- SLC9A6 (solute carrier family 9 member A6)
- SORCS2 (sortilin related VPS10 domain containing receptor 2)
- SRGAP2 (SLIT-ROBO Rho GTPase activating protein 2)
- STRN (striatin)
- SYNDIG1 (synapse differentiation inducing 1)
- TANC2 (tetratricopeptide repeat, ankyrin repeat and coiled-coil containing 2)
- TENM2 (teneurin transmembrane protein 2)
- TRPV1 (transient receptor potential cation channel subfamily V member 1)
- ZDHHC12 (zinc finger DHHC-type palmitoyltransferase 12)
- ZNF804A (zinc finger protein 804A)

Identifier: GO:0044309
Parent terms: is a neuron projection
Child terms with annotated genes: dendritic spine (99); axonal spine (2)
